# negative regulation of regulatory ncRNA-mediated heterochromatin formation

Organism: Schizosaccharomyces pombe
Source: Gene Ontology annotations
Aspect: biological process
Evidence codes: IBA biological aspect of ancestor; IMP mutant phenotype

Any process that decreases the frequency, rate or extent of non-coding RNA-mediated heterochromatin formation.

Genes annotated directly (1):
- eri1 (double-strand siRNA ribonuclease Eri1): involved in, IMP PMID:16797182; IBA

Identifier: GO:0060906
Synonyms: negative regulation of ncRNA-mediated heterochromatin formation; negative regulation of RNAi-mediated heterochromatin assembly
Parent terms: is a regulation of regulatory ncRNA-mediated heterochromatin formation; is a negative regulation of heterochromatin formation; is a negative regulation of gene silencing by regulatory ncRNA
Regulates: negatively regulates regulatory ncRNA-mediated heterochromatin formation
